# VIXOTRIGINE

Organism: Homo sapiens
Source: Probes & Drugs

Targets (14):
- CYP1A2 (cytochrome P450 family 1 subfamily A member 2): biochemical pActivity 4.89
- CYP2B6 (cytochrome P450 family 2 subfamily B member 6): biochemical pActivity 4.51
- CYP2C19 (cytochrome P450 family 2 subfamily C member 19): biochemical pActivity 4.1
- KCNH2 (potassium voltage-gated channel subfamily H member 2): biochemical pActivity 4.9
- MAOB (monoamine oxidase B): biochemical pActivity 8.4
- SCN10A (sodium voltage-gated channel alpha subunit 10): biochemical pActivity 5.22; cellular pActivity 5.22
- SCN1A (sodium voltage-gated channel alpha subunit 1): biochemical pActivity 4.66; cellular pActivity 4.66
- SCN2A (sodium voltage-gated channel alpha subunit 2): biochemical pActivity 4.89; cellular pActivity 4.89
- SCN3A (sodium voltage-gated channel alpha subunit 3): biochemical pActivity 4.64; cellular pActivity 4.42
- SCN4A (sodium voltage-gated channel alpha subunit 4): biochemical pActivity 5.0; cellular pActivity 5.0
- SCN5A (sodium voltage-gated channel alpha subunit 5): biochemical pActivity 4.08; cellular pActivity 4.08
- SCN7A (sodium voltage-gated channel alpha subunit 7): cellular pActivity 4.5
- SCN8A (sodium voltage-gated channel alpha subunit 8): biochemical pActivity 4.82; cellular pActivity 4.82
- SCN9A (sodium voltage-gated channel alpha subunit 9): blocker, inhibitor; biochemical pActivity 5.21; drug target
